thyroid hormone receptor signaling pathway
Macaca mulatta, Gene Ontology annotations

A nuclear receptor-mediated signaling pathway initiated by a thyroid hormone  binding to an intracellular receptor of the nuclear receptor protein family, and ending with regulation of a downstream cellular process, e.g. transcription.

Identifier: GO:0002154
Synonyms: thyroid hormone mediated signalling pathway
Parent terms: is a hormone-mediated signaling pathway; is a nuclear receptor-mediated signaling pathway
Aspect: biological process
Evidence codes: IBA biological aspect of ancestor; IEA electronic annotation; ISS sequence or structural similarity

Genes annotated directly (3):
- MED1 (mediator complex subunit 1): involved in, IEA; ISS
- THRA (thyroid hormone receptor alpha): involved in, IBA
- THRB (thyroid hormone receptor beta): involved in, IBA
